PMC7405837 F4
Homo sapiens, Enrichr library PFOCR Pathways 2023

Study: PMC7405837
Set type: genes read from a pathway figure of a published paper
Resource: https://pfocr.wikipathways.org/

Genes (18):
ACO2, AIP, COX11, DLAT, IDH2, IDH3B, IDH3G, NDUFA1, NDUFA3, OGDH, PDHA2, PDK1, PDK2, PDK3, PDK4, SDHA, SDHD, SUCLA2
